Organism: Homo sapiens
Source: Enrichr library Rare Diseases GeneRIF Gene Lists
Set type: genes associated with a disease
Resource: https://www.ncbi.nlm.nih.gov/gene/about-generif

Genes (375):
GCH1, ADAMTS4, MASP1, NIPBL, TNIP3, TLR9, FGF2, GABRA3, PKDCC, GRHL2, TCN2, CHP2, ZIC2, SF3B4, DLX4, SMC1A, CEACAM7, FN1, KLF4, CREBBP, AMER1, NTN1, DSC1, CDKN1C, GREM1,
TGFB1, PAK5, GNRHR, TMCO1, DHFR, XRCC1, FILIP1L, ASIP, SLC2A9, ASXL3, CTHRC1, C1QB, MAP2K1, LRP5, PGAP3, ELAVL2, SLC3A1, IL6, MIR17HG, FAM66C, MYH15, BCL3, GABRB3, CD300E, FGF5,
FCGR2A, PYDC1, OTX2, SLC46A1, FGF3, TXNL4A, IGBP1, SLC51A, TGFBR2, GRHL3, DDX59, ASXL1, LGR6, PAX9, RAC1, SELE, LAMC2, MT4, EYA1, CXCL10, IKBKG, ADAMTS20, BPIFB1, XYLT1, PCNA,
LRRC15, JARID2, BCAT1, COL2A1, ADAMTSL3, CRISPLD2, CDH1, MUC21, ABCA4, TSPEAR, COL4A3, TUBB, TGFB2, IGFL3, MRPL53, GLI2, NOG, MN1, ACSS2, ADAM12, STAC3, TPM2, SLC11A1, CLEC4E, PRTG,
KCNJ2, GRID2, BCL2, FLG2, WDR1, MMP3, SKI, CAPZB, ABCB1, FOXE1, KY, FAP, RAD51, MTHFR, SRGN, FOXC2, BRAF, PIGN, DHCR24, MID1, CTNND1, S100A3, TAS2R43, TBX1, KMT2D,
FGF13, DLX1, NEDD4L, VAX1, TP63, TSR2, VSIG4, ITGB3, FGF8, MYC, CPLANE1, MS4A4A, MSX1, MED13L, KCNK9, TBL1XR1, BMP2, CAMK2N1, COL4A2, IGH, FOXF2, PREPL, SCNN1A, AR, MIR494,
CKAP4, CBS, DVL2, ARHGAP29, LOXL2, TIMP1, SATB2, SNRPB, SYT9, TERT, HYAL2, TIMP2, RBFOX3, KRAS, AHRR, PAFAH1B1, N4BP2, CDSN, COL8A1, MAFB, APLN, DRD2, PDGFC, DKK4, UNC13D,
KISS1R, GRIK3, RUNX2, SOX9, TNFAIP6, PAX6, SIGLEC14, POLR1C, IRF6, MTRR, CDK1, USP9X, NEUROG1, IFT38, MMP10, SPP1, COLEC11, INHBA, GJA1, FLNA, COCH, ANOS1, TPM3, WNT9A, TBX22,
CHD7, SYT16, ALPL, NME2, SLC6A3, CCL18, TREM2, WNT10A, BMP7, WNT3, MKI67, DMP1, RBP4, ISM1, RCAN2, PLIN2, RYR1, EGF, GSTA3, TPM1, DEFB1, BPNT2, CLDN1, PPP2CA, MAF,
TGM2, PVR, MUC5B, HK3, SFRP4, KRTAP5-5, NAT1, KDM6A, FCGR3A, DRD4, CNBP, TMPRSS6, AMMECR1, LYVE1, CCN2, CDH2, BPIFA1, SPOCD1, CHST14, MTR, WFIKKN2, FGFR1, GLI3, FAIM2, GADD45G,
LRRC32, ITGA5, PAX7, MEDAG, COLEC10, CD14, MAPK1, KLHL3, MIR4435-2HG, EFTUD2, NME1, NOTCH3, LILRB2, NNMT, CD300LB, SLC19A1, TULP4, CLPTM1L, MGAM, ELANE, AGT, JAG2, SLC7A5, BMPR1B, EFNB1,
NOL4, RIPK4, YWHAE, AXIN2, LILRB4, CRB1, PCSK1, FAM20C, LOXL3, MAPRE2, CHRNB3, MAML2, PAH, DROSHA, CCL13, VIPAS39, SHOX, ADGRE1, SMG9, EWSR1, STC1, PLA2G7, CORIN, FPR1, AQP5,
DYSF, SUMO1, FGF23, KCNJ6, NECTIN4, TTC29, POLR1D, HCFC1, CDKN2A, ADAM5, FLNB, THOC6, HCG22, FKBP5, TGFB3, FGF12, SIAH3, FCGR1A, TMEM150B, DPH1, TFAP2A, ANKFN1, DCAF4L2, SERPINB1, UBE3B,
ETS1, TRIM37, ARID1B, NECTIN1, HMG20B, ADAMTS12, SLC35A3, THADA, LRP6, ADAMTS15, MUSK, SRPK3, CD180, SPRY2, SERPINE1, CDKAL1, KRT9, HOXA2, FREM1, ATF1, PAK1IP1, PXDN, MMP1, BMP4, SDS,
CYTOR, ADAM3A, KRT74, WNT9B, TCTN3, RPS28, MTHFD1, CSF3R, BRIP1, GRINA, TGFA, SPECC1L, PIEZO2, CAMKMT, FGF1, FGF9, MEIS2, MAP2K2, C2CD4A, VCL, NAT2, FAM120C, COL4A1, PGM1, CD163

Set: Ectropion inferior cleft lip and or palate
